Organism: Rattus norvegicus
Source: miEAA, GO Annotations indirect mature

microRNAs (1):
rno-miR-34a-3p

microRNA set: pyramidal neuron development (GO:0021860)
